GO term: protein complex oligomerization
Species: Candida albicans SC5314
Database: Gene Ontology annotations
Description: The process of creating protein oligomers, compounds composed of a small number, usually between three and ten, of component monomers; protein oligomers may be composed of different or identical monomers. Oligomers may be formed by the polymerization of a number of monomers or the depolymerization of a large protein polymer.
Identifier: GO:0051259
Synonyms: protein oligomer assembly; protein oligomer formation; protein oligomerization
Parent terms: is a protein-containing complex assembly
Child terms with annotated genes: protein homooligomerization (1)
Aspect: biological process
Evidence codes: IEA electronic annotation

Genes annotated directly (1):
- CAALFM_C200290WA (J-type chaperone): acts upstream of or within, IEA

Further genes annotated to more specific terms (1):
CAALFM_C402520CA
